Organism: Homo sapiens
Source: Enrichr library Rummagene transcription factors
Set type: gene sets mined from supplementary tables of open-access papers
Resource: https://rummagene.com/

Genes (199):
ABHD3 ACOT4 ADAMTS6 ADORA2B AGPAT5 ALDH6A1 AMT ANKRD45 ANXA9 APP ARHGAP27 ASAP1 ATG16L1 ATP6V1F B3GNT3 BAIAP2L1 BCL6B BMF C1RL C4A C4B C4B_2 CACNA2D3 CAPN11 CASP1
CBX5 CCDC51 CCL7 CD300C CDC25B CDK17 CELA1 CGREF1 CHST3 CLCA4 CLEC5A CMAS CNTROB COPS4 COX7A2 COX7A2P2 CS CTSK CYB561A3 DCUN1D3 DHRS2 DLGAP4 DNAAF10 DNAL1 DPYS
DTX4 DYNLRB1 EFEMP2 EIF3B EPHB3 EVI5L FABP12 FAM149B1 FAM53A FASLG FBXO47 FGF21 FN3K FOXO3 GAA GAN GBGT1 GCNT3 GJA10 GNL2 GPN2 GRAMD2A GSTK1 HARS1 HEXIM2
HJURP HMGN5 HPGD IARS1 IFT57 IL10RA ING1 ITGA8 IYD KCNAB3 KGD4 KHK KLHL27 KNG1 LCP2 LIN54 LPXN LY6E MAGEH1 MAP3K11 MARVELD3 MCEMP1 MDK MERTK MLXIP
MNT MRPL21 MTMR6 MYCBPAP NAE1 NBEAL2 NDUFAF7 NFKBIL1 NHERF1 NLRP3 NOTCH1 NR3C1 NUDT15 OOEP OR52A5 OSM PAPLN PCSK7 PDRG1 PGK1 PHOSPHO1 PIM3 PLA2G3 PLXNA1 POLR1A
PPIA PPP1R15B PRND PRSS23 PTMS PYGO1 RAB37 RAD51D RBM34 RCN2 RGS1 RND1 ROMO1 RPRD1B RTN4 S100PBP SCIMP SDHD SEMA3G SERPINB2 SETDB1 SH3BP5L SIPA1 SLC1A2 SLC25A45
SLC35G3 SLC35G4 SLC35G5 SLC35G6 SLC49A3 SMARCD2 SOAT2 SPIC SRPRB SST STEAP4 SYNC TAF5L TBC1D14 TEKT3 TFRC THEM4 TLX2 TMEM115 TMEM231 TMIGD1 TNFRSF11A TNXA TNXB TPPP
TRIAP1 TRIM8 TSPYL2 TTC9C TULP4 UBL3 UGT2B10 UGT2B11 UGT2B15 UGT2B17 UGT2B28 UGT2B4 UGT2B7 UQCR10 VAMP5 VPS11 WDPCP XPA ZBTB48 ZFR2 ZNF124 ZNF136 ZNF205 ZNF670

Gene set: PMC9170563-12885 2022 9665 MOESM3 ESM.docx-0-Candidata Target Genes Of CEBPB 8 CEBPB
Study: PMC9170563
